mmu-miR-3086-5p
Mus musculus, Enrichr library TargetScan microRNA 2017

Set type: predicted targets of a microRNA
Resource: http://www.targetscan.org/

Genes (1283):
1700024G13Rik A1cf Aak1 Abca1 Abca8b Abcc6 Abcc9 Abce1 Abhd16a Ablim3 Acadsb Ccr9 Actc1 ACTR3C Acvr1c Adam15 Adam7 Adamts17 Adamts5 Adamts8 Adamtsl1 Adar Adarb2 Adat1 Adcy2
Adcy5 Add2 Adgrg6 Adgrl4 Adipoq Adnp Adnp2 Afdn Aff1 Aff2 Aff4 Afmid Agfg1 Ago1 Agpat1 Ahcyl1 Ahsg Aif1l Ak5 Akt3 Alg10 Alg9 Alkbh5 Amot Angptl2
Ank Ankmy2 Ankrd34c Ankrd44 Ankrd46 Ankrd52 Ano3 Anxa3 Anxa7 Aoc3 Ap3s1 Ap4e1 Aph1b Api5 Appl1 Aqp1 Aqp11 Aqp2 Aqp4 Aqp7 Arfip2 Arhgap19 Arhgap20 Arhgap26 Arhgap27
Arhgap30 Arhgap44 Arhgap5 Arhgap8 Arhgef26 Arhgef3 Arhgef7 Arid1a Arid3b Arl2bp Arl4a Arpp19 Arsk Ascl2 Aspg Asxl2 Atad2b Atf7 Atg14 Atg4a Atg5 Atmin Atp11b Atp2a2 Atp2a3
Atp2b2 Atp6v1d Atpaf1 Atrx AW554918 Axl B3galnt2 B3galt2 B3galt6 B4galnt1 Bach2 Bbx Bcl11a Bcl11b Bcorl1 Bdnf Bean1 Bfar Bmal1 Bmi1 Bmp6 Boll Bpifa2 Bsn Btbd7
Btla C14ORF39 C16ORF52 C18ORF63 C1galt1 C1ORF116 C1qtnf2 C2cd2 C2ORF80 C2ORF88 C5ORF51 C7ORF31 C8ORF34 C8ORF86 C9ORF170 C9ORF47 Cacna1c Cacna1e Cacna2d2 Cacnb2 Cacnb3 Cacul1 Cadps2 Calcr Cald1
Camk2g Camkmt Camsap1 Canx Cask Cbfa2t3 Cbl Cbr4 Cbx2 Cby1 Cc2d1b Cc2d2b Ccdc198 Ccdc50 Ccdc68 Ccng1 Ccnyl1 Ccpg1 Cd2ap Cd40lg Cd44 Cd84 Cd96 Cdh5 Cdh6
Ceacam1 Celf2 Celf4 Cep120 Cep170 Cep44 Cep83 Ces4a Cfap97 Cflar Cga Chd7 Chmp1a Chrm2 Chrnb4 Chuk Clcn5 Cldn1 Cldn18 Clec3a Clic5 Clip3 Cln8 Clstn1 Clstn2
Cltc Clxn Clybl Cmc4 Cmpk1 Cndp2 Cnksr2 Cnot6l Cnot7 Cnrip1 Cnst Cog5 Col17a1 Col19a1 Col23a1 Col4a4 Col5a3 COMMD3-BMI1 Copz1 Cox16 Cpeb3 Cpsf6 Cptp Creb1 Creb5
Crim1 Crk Crtc1 Crtc3 Csrnp3 Ctrl Ctxn2 Cul3 Cux1 Cx3cl1 Cxcr1 CXORF36 CXORF40A Cybrd1 Cyp19a1 Ahrr Cyp27a1 CYP2B6 Cyria D130043K22Rik Dach1 Dapl1 Dapp1 Dbf4 Dclk1
Dcun1d5 Ddah1 Ddhd2 Ddi1 Dennd5b Derl3 Dffb Dhx15 Diaph3 Dicer1 Dkk3 Dlat Dlgap1 Dlx4 Dmd Dmrt1 Dmrtc1a Dmrtc1b Dnajb1 Dnajc6 Dok3 Dok6 Dok7 Dpp10 Dpy19l4
Drp2 Dram1 Dsc2 Dscaml1 Dsg1a Dtna Dtwd2 Dtx4 Duox2 Dusp8 Dyrk1a Dzip3 Eaf1 Ece2 Eda Edil3 Efcab11 Efhc1 Efnb2 Efnb3 Egln1 Egr2 Ehd3 Ehf Eif5
Elmo1 Elmod2 Elovl2 Elovl6 Emp2 Enah Enkur Enpp3 Enpp6 Entpd5 Entpd7 Epb41l3 Epdr1 Epha4 Epha5 Epm2aip1 Epn3 Erc2 Ereg Ergic1 Erich3 Ermn Ero1b Esf1 Esr1
Esrrg Etnk1 Etv5 Etv6 Evl Exo1 Exo5 Exoc2 Extl3 Trf Fads2 Fam120aos Fam149b Fam162a Fam168b Fam169a Fam185a Fam193a Fam217a Fam222a Fam91a1 Farp1 Faxc Fbxl17 Fbxl5
Fbxl8 Fbxo27 Fbxo3 Fbxo33 Fbxo47 Fcho2 Fgd4 Fgf12 Fgf2 Fgf9 Fkbp1b Fkbp5 Fktn Flg2 Fmn1 Fmnl2 Fmnl3 Fmr1 Fndc3a Fosb Foxf1 Foxr2 Fras1 Frem2 Frmd4a
Fsip1 Fut4 Fut9 Fxn Fxr1 Fyco1 Fyttd1 Fzd1 Fzd4 G6pc1 Gabpa Gabra4 Gad1 GAGE1 Galnt3 Galnt7 Gas7 Gatad2a Gatad2b Gcsam Gdap2 Gdf11 Ggh Git2 Gja3
Gjc1 Glcci1 Glg1 Glyat Glyatl3 Gng12 Gng2 Gnl3l Golt1b Gon4l Gpc6 Gpm6a Gpr135 Gpr173 Gpr180 Gpr26 Gpx5 Gpx6 Grhl2 Gria4 Grid1 Grin3a Grm1 Grm5 Grm6
Grsf1 Gsk3b Gtpbp10 Gulp1 Gxylt1 Gzf1 Hacd3 Hapln4 Havcr2 Hbegf Hccs Hck Hdac11 Hdx Heca Hectd3 Helz Hid1 Hip1 Hipk2 Hivep2 Hmg20a Hmgb3 Hmgcr Hook1
Hoxd3 Hs3st3b1 Hs6st3 Hsbp1 Hspa12a Idh3a Ifit2 Ifnar2 Igf1 Igf1r Igf2 Igsf1 Igsf3 Il11 Il13ra1 Il16 Il18r1 Il2ra Il34 Il36g Ildr2 Ing5 Insig1 Insl5 Insm2
Ints6l Ipo7 Iqch Iqsec1 Irf2bpl Irf4 Irgq Irs1 Irx2 Itga1 Itga4 Itgb1 Itgb2 Itm2a Itpkb Itsn2 Ivns1abp Jak2 Jakmip1 Jam3 Jph2 Kat2b Katnal1 Katnbl1 Kbtbd13
Kbtbd8 Kcna6 Kcnh8 Elk1 Kcnj10 Kcnk2 Kcnn3 Kctd10 Kctd12 Kctd2 Kctd20 Kdelr2 Kdm7a Khdrbs1 KIAA0825 KIAA1211 KIAA1324L KIAA1522 Kif13b Kif1b Kif26a Kit Klf16 Klf3 Klf9 Klhdc1
Klhdc10 Klhl18 Klhl28 Klhl9 Kmo Kpna4 Kras Krt71 Krtap1-5 Ksr2 Lamp2 Lamtor3 Laptm4a Laptm5 Larp4 Ldb3 Ldlrad4 Lemd3 Leprot Lepr Lgals8 Lgalsl Lhfpl2 Lhfpl7 Lims1
LIMS3 LIMS4 Lin28a Lin28b Lin7c Lin9 Liph Lpcat3 Lpgat1 Lpp Lrch2 Lrp11 Lrp1b Lrp2 Lrp6 Lrrc31 Lrrc55 Lrrc7 Lrrc8b Lrrc8c Lrrtm3 Luzp2 LUZP6 Ly6g6c Ly75
Lzts1 Mab21l1 Macc1 Macrod2 Mafg Magea5 Magi2 Magt1 Man2a1 Manea Map1b Map2 Map3k2 Map7 Mapk8ip3 Mapre2 Marchf3 Mark4 Masp2 Mast4 Mavs Mb21d2 Mbd4 Mbnl3 Mboat7
Mctp2 Mcts1 Mdga2 Mdh1 Mdm4 Med14 Medag Mef2c Mef2d Meis2 Mettl8 Mfap3 Mfng Mfrp Mia3 Mical3 Mier1 Mip Mlx Mmachc Mmp16 Mob1b Mob4 Mog Morc4
Mpp7 Mr1 Mro Mrpl16 Mrpl22 Mrpl30 Mrpl35 Mrtfb Mms19 Ms4a1 Ms4a2 Msn Mstn Mtf1 Mthfsd Mtpn Mtx3 Mxd4 Mycl Myef2 Myl1 Myo10 Myo1h Myo3b Myo5b
Myocd Myom3 Myt1l Naa15 Nacc1 Nadk2 Nalf2 Nanos1 Nav1 Nav3 Nbeal2 Nbr1 Ncald Ncbp2 Ncoa1 Ndst1 Ndufa3 Neb Nebl Necab1 Necap1 Nek6 Nemp2 Neto1 Neto2
Neurl1b Nfib Nfya Ngly1 Ngrn Nherf4 Nid1 Nipa2 Nipal3 Nkain1 Nkiras1 Nlk Nol4 Nono Noxred1 Npas2 Npr3 Nr1d2 Nr1i2 Nr2c2 Nr2f2 Nrip1 Nrk Nsd1 Nsd2
Nsd3 Nsun5 Ntng1 Ntrk2 Nubpl Nucks1 Nufip2 Numb Nwd2 Ocrl Odf2 Olfml2a Onecut2 Opcml Opn3 Oprl1 Or51e1 Or9q1 Orc2 Orc5 Osbpl2 Osbpl5 Osbpl8 Osmr Otud3
Otud6b Otulin Otx2 Pabpc4l Pakap Palld Papln Papolg Parp12 Pax2 Pbxip1 Pcdh11x PCDH11Y Pcdh17 Pcdh7 Pcdhb12 Pcdhb16 Pcdhb6 Pcdhb7 Pcdhb9 Pcdhga1 Pcdhga10 Pcdhga11 Pcdhga12 Pcdhga2
Pcdhga3 Pcdhga4 Pcdhga5 Pcdhga6 Pcdhga7 Pcdhga8 Pcdhga9 Pcdhgb1 Pcdhgb2 PCDHGB3 Pcdhgb4 Pcdhgb5 Pcdhgb6 Pcdhgb7 Pcdhgc3 Pcdhgc4 Pcdhgc5 Pcgf2 Pcgf5 Pck2 Pcsk2 Pdcd1lg2 Pde11a Pde5a Pde6g
Pdha1 Pdss2 Pdzrn4 Peak1 Peg10 Pgam5 Pggt1b Pgpep1l Phex Phf12 Phlda1 Phtf2 Pi15 Pigr Pigw PIH1D3 Pik3r1 Pip4k2a Pitpnm3 Pkhd1 Pkia Pknox1 Pkp1 PLAC4 Plagl2
Plcd4 Plcxd3 Plekha8 Plekhb2 Plin1 Plod2 Pls1 Ccn3 Pm20d2 Pmp2 Pmpcb Podn Pogz Pold3 Pole4 POLR2J3 Polr3g Popdc3 Pou2f1 Ppara Ppargc1a Ppfia4 Ppfibp1 Ppif Ppip5k1
Ppm1e Ppm1k Ppp1r3c Ppp2r5e Ppp3cb Ppp4r4 Pptc7 Prdm1 Prdm2 Prkaa2 Prkab2 Prkca Prkcb Prkd3 Prlr Prnp Prok2 Proser1 Prpf4 PRR5-ARHGAP8 Prxl2a Psen1 Psme4 Ptchd1 Ptgs2
Ptma Ptprg Pttg1ip Pum2 Pura Purb Purg Pwwp2a Pwwp3b Pym1 Pyroxd2 Qki Qpct Rab11fip4 Rab22a Rab27b Rab3b Rad18 Rad51b Rad9a Rag1 Rag2 Ranbp2 Rapgef1 Rapgef4
Raph1 Rasa1 Rasd2 Rasgef1a Rbks Rbm15b Rbm18 Rbm27 Rbm39 Rbm41 Rbms3 Rbmxl2 Rbpj Rbpms Dsc1 Rdh11 Reps2 Rerg Retreg1 Retreg3 Rfx7 Rgs21 Rgs7bp Rhof Rhoq
Rhpn1 Rimklb Rit2 Rlim Rnd2 Rnf103 Rnf121 Rnf138 Rnf144b Rnf38 Rnf40 Rnf6 Rorc Rpgr Rpp30 Rpusd4 Rrm2b Rsbn1l Rspo3 Rsu1 Rtl3 Rtl4 Runx1 Rxra S100a10
S100a3 S2bpcox16 Samd12 Sanbr Sap30l Satb2 Saxo6 Sbno1 Scai Scamp1 Scel Scml4 Scn9a Sdc3 Sdr9c7 Sec14l5 Sec22c Sec24a Sec63 Secisbp2l Selenot Sema3d Senp5 Sephs1 Sepsecs
Septin10 Serbp1 Serpinb7 Sertad4 Setbp1 Setd5 Setd7 Sez6 Sf3b3 Sap130 Sfmbt2 Sgcd Sgpp1 Sgtb Sh2b3 Sh2d2a Sh3d19 Sh3pxd2a Sh3rf2 Sh3tc2 Shc4 Shisa7 Shisal1 Shld2 Shroom2 Sidt1
Sim1 Sirt5 Six1 Slain2 Slc16a6 Slc16a9 Slc18a2 Slc1a2 Slc1a3 Slc22a3 Slc25a27 Slc25a36 Slc25a43 Slc26a9 Slc2a13 SLC2A4RG Slc35e4 Slc35f6 Slc38a12 Slc39a13 Slc39a8 Slc4a4 Slc4a7 Slc5a7 Slc5a9
Slc60a1 Slc6a1 Slc6a17 Slc7a14 Slc7a1 Slc9a2 Slco3a1 Slco4c1 SLFN12 Smad2 Smad9 Smc1a Smc2 Smg7 Smpd3 Smug1 Snrk Snx1 Snx13 Snx16 Snx2 Snx29 Sobp Sorbs1 Sorcs1
Xdh Sos2 Sost Sox11 Sox14 Sox6 Sp7 Spag9 Spast Spata13 Sphkap Spib Spin1 Spon1 Spopl Sprr2d Spry3 Srgn Srpk2 Srr Srrm4 Srsf1 Srsf10 Ssh2 Sstr2
Ssx2ip St6gal2 St8sia1 St8sia3 St8sia4 Stag2 Stap1 Stard13 Stard4 Stat6 Steap2 Steap4 Stk38 Stpg1 Strap Strbp Strip2 Stx16 Stx17 Stx1b Stx3 Sub1 Sync Syngap1 Synj2bp
Synm Syt1 Syt14 Syt16 Syt4 Sytl5 T Tab2 Taf9 Taf9b Taok1 Tars3 Tbc1d14 Tbl1x Tbx15 Tc2n Tceal9 Tcf20 Tcf4 Tcta Tenm1 Tent5c Tet1 Tet2 Tex19.1
Tfap2b Tgfbr2 Tgfbr3 Thsd7a Timm21 Tirap Tlcd4 Tlk2 Tll1 Tm2d2 Tm4sf4 Tm6sf1 Tm9sf3 Tmc8 Tmcc1 Tmem100 Tmem132c Tmem135 Tmem156 Tmem161b Tmem170b Tmem182 Tmem215 Tmem263 Tmem35a
Tmem43 Tmem74 Tmod1 Tmod2 Tmprss11e Tmtc1 Tmtc3 Tnfaip1 Tnfaip8 Tnfsf15 Tnr Tnrc18 Tnrc6b Tns3 Tnxb Tor3a Tox TP63 TPD52L3 Tprg1l Traf6 Trak1 Trib3 Trim13 Trim32
Trim33 Trim67 Trip13 Triqk Trmt10c Trmt2b Trmt9b Trp53i11 Trp53inp1 Trps1 Tshz2 Tspan17 Tspan2 Tsr1 Ttc9 Ttc9c Ttpa Tub Tusc3 Twsg1 Tysnd1 U2surp Ubash3b Ube2d2a Ube2d4
Ube2z Ube4a Ube4b Ubn2 Ubtd1 Ubxn7 Uchl5 Ucp3 Ufm1 Ugt1a1 Ugt1a10 UGT1A3 UGT1A4 Ugt1a5 Ugt1a6a Ugt1a7c Ugt1a8 Ugt1a9 Uhmk1 Unc13b Unc5c Unc5d Unc80 Ung Upf3b
Upp2 Usp1 Usp13 Usp32 Usp44 Usp45 Usp46 USP6 Vamp2 Vamp4 Vapb Vav3 Vgll3 Vma21 Vps13c Vps26c Vps9d1 Was Wasf1 Wdcp Wdfy2 Wdr17 Wdr33 Wif1 Wls
Wnt2b Wnt5a Wscd1 Xk Xrn1 Xrra1 Xylt1 Yipf5 Ylpm1 Ywhab Zbtb10 Zbtb11 Zbtb20 Zbtb21 Zbtb33 Zbtb45 Zbtb5 Zbtb8a Zc3h12b Zc3h14 Zc3h7b Zcchc10 Zcchc2 Zcchc3 Zcchc9
Zdhhc15 Zdhhc17 Zdhhc2 Zeb2 Zfhx3 Zfp346 Zfp385b Zfp462 Zfp488 Zfp507 Zfp512b Zfp697 Zfp704 Zfp827 Zfp91 Zfyve16 Zhx3 Zic2 Zik1 Zkscan2 Zkscan8 Zmiz2 ZNF397 ZNF566 ZNF623
ZNF777 ZNF780B ZNF790 ZNF853 Zpld1 Zranb1
